# translational initiation

Organism: Dictyostelium discoideum
Source: Gene Ontology annotations
Aspect: biological process
Evidence codes: IBA biological aspect of ancestor; IEA electronic annotation; ISS sequence or structural similarity

The process preceding formation of the peptide bond between the first two amino acids of a protein. This includes the formation of a complex of the ribosome, mRNA or circRNA, and an initiation complex that contains the first aminoacyl-tRNA.

Genes annotated directly (7):
- DDB_G0272178 (DUF1715 family protein): involved in, ISS
- eIF2a (eukaryotic translation initiation factor 2A): acts upstream of or within, ISS | involved in, IEA; IBA
- eIF2b1 (translation initiation factor eIF-2B alpha subunit): involved in, ISS; IBA
- eIF2b4 (eIF2B GDP-GTP exchange factor): acts upstream of or within, ISS
- eif3d (eIF-3 zeta): involved in, ISS; IBA
- eIF3s9 (RNA recognition motif-containing protein RRM): acts upstream of or within, ISS | involved in, IEA; IBA
- eIF5b (eukaryotic translation initiation factor 5B): acts upstream of or within, ISS | involved in, IBA

Genes annotated directly: involved in, IEA; IBA (11):
DDB_G0270910, DDB_G0275751, DDB_G0280801, DDB_G0281979, DDB_G0284841, DDB_G0291820, eIF1a, eIF3s5, eIF3s8, eIF4e, eIF4e3

Genes annotated directly: involved in, IBA (9):
- abcE1 (4Fe-4S ferredoxin, iron-sulfur binding domain-containing protein)
- eIF2b2 (translation initiation factor eIF-2B beta subunit)
- eIF2s1 (eIF-2 alpha)
- eIF3s12 (eukaryotic translation initiation factor 3, subunit 12)
- eIF3s3 (Mov34/MPN/PAD-1 family protein)
- eIF3s4 (RNA recognition motif-containing protein RRM)
- eIF3s6 (eIF-3 p48)
- eIF3s6ip (eukaryotic translation initiation factor 3 subunit 6 interacting protein)
- eIF4g (eukaryotic translation initiation factor 4 gamma)

Genes annotated directly: involved in, IEA (10):
DDB_G0277347, DDB_G0284899, DDB_G0287639, DDB_G0288477, DDB_G0292138, denr, eIF1, eIF2s2, eIF5, eIF6

Further genes annotated to more specific terms (8):
DDB_G0271910, DDB_G0287005, eIF2b3, eIF2b5, eif2G, eIF3s1, eIF3s10, eIF3s2

Identifier: GO:0006413
Synonyms: translation initiation
Parent terms: is a metabolic process; part of translation
Child terms with annotated genes: cytoplasmic translational initiation (24); mitochondrial translational initiation (1)
